# STAT2 (signal transducer and activator of transcription 2)

Organism: Homo sapiens
Source: ChEA3 tissue library, lung
Content: genes co-expressed with the factor in samples of this tissue

Co-expressed genes (300):
RASSF4, PARP14, MICAL1, TRANK1, TBC1D2B, TP53INP1, KDM5D, WSB1, RBM6, TANC1, SAMD9L, RGL1, LRP1, DDX17, ASAP3, ABCA1, CIITA, KCTD12, DNAAF9, ZBTB40, EOGT, MARF1, SIGLEC1, ARAP1, CALCOCO1,
TEP1, STAT6, BMP2K, WDR91, RBM5, VASH1, VPS39, SH3PXD2A, STAB1, TNS2, WDFY4, TUBGCP6, HIPK3, FAM20A, MEF2A, ARHGEF10L, TBC1D9, ADD1, JAK2, MYO9B, TFEC, PARP9, SPG11, GBP1, LDB1,
PLEKHM1P1, ZCCHC24, GABBR1, ARHGEF2, PLXND1, ARHGEF17, FRY, UBA7, DOCK4, LAMA4, TACC1, RUFY3, TCF4, XAF1, FKBP15, WDR26, FMNL3, DYRK1A, OGA, ZDHHC17, CMKLR1, SAMHD1, TBX5, IL1R1, FCGR2C,
FGL2, TTLL3, TSC1, NIPAL2, LUM, DAAM2, AFF1, CACNA1C, UBR2, SCARB2, NAIP, NPIPB5, DDR2, MYO15B, MAN2C1, DOP1A, ARHGAP31, TNS1, ZSWIM8, DMTF1, SLC8A1, COL16A1, AEBP1, CH17-472G23.4, MAPK8IP3,
ERCC5, ADCY7, FCHSD2, APOL6, SH3D19, SMARCA2, PLXDC2, WDR11, SVIL, KIDINS220, SNED1, ELK4, AHSA2P, FPR3, CYBB, CFLAR, DDX6, VPS13D, PRRX1, KIF13A, ECHDC2, NKTR, H6PD, PARP12, JMJD7-PLA2G4B,
ARGLU1, CLEC7A, DTX3L, ATG2B, SESN3, DPYSL2, NOD1, PI4KA, PTPRG, LRIG1, RNPC3, STAT1, BLTP1, ACOX1, CD4, C1R, N4BP2L2, CCDC102B, RPS6KA2, FCHO2, DOCK6, NRBP2, CIRBP, RP13-104F24.1, AKAP11,
SGK1, SHANK3, EDNRA, THBS3, QKI, TNFRSF14, SLFN11, IFI44, BMPR2, FAM13C, ADCY4, DYNC1LI2, KLHL24, MPEG1, EVI5, CTDSP2, PJA2, HMCN1, RUNX1, SLC12A4, GSN, FGD2, TMEM63A, MARCHF1, SLCO2B1,
ZBTB4, IQSEC1, RP11-514P8.6, ARHGEF11, FGD4, IKBKB, NPHP3, SUSD6, PRKG1, FZD1, MACF1, XRN1, C1RL, NOTCH4, DDX60L, SLFN5, TRIM22, DENND2B, SNX29, FAM193B, COL3A1, UTRN, UNC13B, C3, MAMDC2,
ANKS1A, OLFML2B, GOLGB1, LAMA2, RUNX1T1, PICALM, MAML2, TYMP, PRICKLE2, RNF146, CCNL2, IGIP, PHYKPL, HECTD4, MX1, CHKB, WDFY3, GOLGA8A, HCFC2, TRAK2, SELENOP, C1S, CTSO, CYBRD1, STAM2,
RP5-966M1.6, OAS2, CTSZ, CXCL9, INSR, RBMS3, SIDT2, FYCO1, SASH1, MAN1A1, SEMA6D, USP9Y, STAT3, RBMS2, COL5A3, ABI3BP, CUL9, FOXN3, KANK2, NAGK, ZFYVE26, EVL, TNXB, GRK3, KIAA0319L,
NPIPB4, CABIN1, SPRED1, ATP2B4, GAB1, SETX, COL8A2, CHD2, GOLGA8N, IFFO1, SPON1, GAS7, SRRM2, ZC3H11A, ZNF160, INTS6L, EPS15, DHX58, MTMR10, AMY2B, EPB41L5, GLUL, MAP3K6, FBXL7, ARMCX4,
GOLGA3, CXCL12, MLLT6, GNB4, SF3B1, SERPINF1, RNF213, CD302, PDZRN3, LAMB2, SMAD4, SPTBN5, KMT2C, LMO7, CSF1R, NOTCH1, PCDHGB7, TBX2, ADAMTSL4, NLRP1, HECW2, TMT1A, SENP6, AFF4, ADA2
